Disease: Red blood cell disorder
Species: Homo sapiens
Database: DisGeNET, all sources
UMLS: C0221016
Class: Disease or Syndrome

Score below 0.1, mostly text-mined (6):
KLF1, G6PD, HBG1, HBG2, PKLR, PKM
